# Ogden syndrome

Organism: Homo sapiens
Source: Alliance of Genome Resources disease annotations
Evidence codes: IAGP association of genotype and phenotype; IEA electronic annotation

A syndrome characterized by postnatal growth failure, severely delayed psychomotor development, variable dysmorphic features, and hypotonia and has material basis in X-linked recessive or X-linked dominant mutation in the NAA10 gene on chromosome Xq28.

Associated genes (2):
- NAA10 (N-alpha-acetyltransferase 10, NatA catalytic subunit): implicated, IAGP | implicated via orthology, IEA based on ARD1 (Sce)
- NAA11 (N-alpha-acetyltransferase 11, NatA catalytic subunit): implicated via orthology, IEA based on ARD1 (Sce)

Identifier: DOID:0050781
Synonyms: N-alpha-acetyltransferase; NATD; N-terminal acetyltransferase deficiency; OGDNS; X-linked malformation and infantile lethality syndrome
Parent terms: is a X-linked monogenic disease; is a syndrome; is a carbohydrate metabolic disorder; is a N Acetyltransferase Deficiency; is a Growth Disorders; is a Multiple Abnormalities; is a Developmental Disabilities; is a Psychomotor Disorders
